GO term: maintenance of cell number
Species: Gallus gallus
Database: Gene Ontology annotations
Description: Any process by which the numbers of cells of a particular type or in a tissue are maintained.
Identifier: GO:0098727
Parent terms: is a developmental process
Child terms with annotated genes: skeletal muscle satellite cell maintenance involved in skeletal muscle regeneration (1); stem cell population maintenance (33)
Aspect: biological process
Evidence codes: IEA electronic annotation

Genes annotated directly (2):
- ZIC3 (Zic family member 3): involved in, IEA
- ZIC1 (Zic family member 1): involved in, IEA

Further genes annotated to more specific terms (33):
A0A8V0YHD2, A0A8V0YYM3, ASCL2, BSX, CDC73, CDH2, CTR9, DIS3L2, DLL1, FZD7, GNL3, HES1, HES5B, HESC, IGF1, JAG1, LEO1, LIN28A, METTL14, MMP24, MTF2, NANOG, NOG, NOTCH1, NR5A2,
PAF1, PHF19, PROX1, REST, RTF1, TCF15, ZCCHC11, ZFP36L2
